Disease: butyrylcholinesterase deficiency
Species: Homo sapiens
Database: GenCC gene-disease validity submissions
Identifier: MONDO:0015270

Genes (1):
- BCHE (butyrylcholinesterase): definitive (unknown, Ambry Genetics); definitive (autosomal recessive, Ambry Genetics); strong (autosomal recessive, Labcorp Genetics (formerly Invitae)) PMID:276704 PMID:2339692; definitive (autosomal recessive, Laboratory for Molecular Medicine); 2 more
